# red, far-red light phototransduction

Organism: Mus musculus
Source: Gene Ontology annotations
Aspect: biological process
Evidence codes: ISO sequence orthology

The sequence of reactions within a cell required to convert absorbed photons from red or far-red light into a molecular signal; the red, far-red light range is defined as having a wavelength within the range 660-730 nm.

Genes annotated directly (1):
- Rho (rhodopsin): involved in, ISO

Identifier: GO:0009585
Parent terms: is a phototransduction; part of red or far-red light signaling pathway
